cell leading edge
Mus musculus, Gene Ontology annotations

The area of a motile cell closest to the direction of movement.

Identifier: GO:0031252
Synonyms: front of cell; leading edge of cell
Parent terms: is a cellular anatomical structure
Child terms with annotated genes: ruffle (198); lamellipodium (229); leading edge membrane (212); growth cone leading edge (1); leading edge of lamellipodium (5)
Aspect: cellular component
Further genes annotated only to more specific terms: 414
Evidence codes: IBA biological aspect of ancestor; IDA direct assay; IEA electronic annotation; IGI genetic interaction; ISO sequence orthology; ISS sequence or structural similarity

Genes annotated directly (34):
- Tubg1 (tubulin, gamma 1): located in, IDA (part of epithelial cell) PMID:15958512
- Ssx2ip (SSX family member 2 interacting protein): located in, IDA PMID:22027834
- Abl1 (Abl proto-oncogene 1, non-receptor tyrosine kinase): located in, IDA (part of CNS neuron (sensu Vertebrata); part of hippocampus) PMID:20417104; IEA
- Raph1 (Ras association (RalGDS/AF-6) and pleckstrin homology domains 1): located in, IDA (part of CNS neuron (sensu Vertebrata); part of hippocampus) PMID:20417104
- Vim (vimentin): located in, IDA (part of epidermal cell) PMID:15958512; IDA (part of epithelial cell) PMID:15958512
- Cdc42bpb (CDC42 binding protein kinase beta): located in, ISS
- Abi1 (abl interactor 1): located in, IDA (part of mesodermal cell; part of embryo mesoderm) PMID:16831833; IDA PMID:19200726
- Iqgap1 (IQ motif containing GTPase activating protein 1): located in, IGI with Pafah1b1 (part of neuron) PMID:16369480; IDA PMID:24841562; IEA
- Pxn (paxillin): located in, IDA PMID:18794329
- Clasp2 (CLIP associating protein 2): located in, IDA (part of neuron) PMID:24211587; ISS; ISO
- Ldb1 (LIM domain binding 1): located in, IDA PMID:19675209
- Coro1a (coronin, actin binding protein 1A): located in, IDA (part of T cell) PMID:18836449
- Cyfip1 (cytoplasmic FMR1 interacting protein 1): located in, IDA (part of mesodermal cell; part of embryo mesoderm) PMID:16831833
- Slk (STE20-like kinase): located in, IDA PMID:25882817
- Bcas3 (BCAS3 microtubule associated cell migration factor): located in, IDA PMID:22300583
- Ccdc88a (coiled coil domain containing 88A): located in, IDA (part of neuron) PMID:24211587
- Ston1 (stonin 1): located in, IDA PMID:26437238
- Arpc2 (actin related protein 2/3 complex, subunit 2): located in, IDA (part of T cell) PMID:18836449; ISO; IEA
- Arhgap1 (Rho GTPase activating protein 1): located in, IDA PMID:18331715
- Lmo4 (LIM domain only 4): located in, IDA PMID:25882817
- Dock8 (dedicator of cytokinesis 8): is active in, IBA | located in, IDA PMID:22461490
- Fat1 (FAT atypical cadherin 1): located in, IDA PMID:17500054
- Kdf1 (keratinocyte differentiation factor 1): located in, IDA (part of keratinocyte) PMID:24075906
- Epb41l5 (erythrocyte membrane protein band 4.1 like 5): located in, IDA PMID:18794329
- Cd2ap (CD2-associated protein): is active in, IBA | located in, ISO
- Dctn1 (dynactin 1): located in, IDA PMID:18331715
- Pafah1b1 (platelet-activating factor acetylhydrolase, isoform 1b, subunit 1): located in, IDA PMID:14691133
- Scrib (scribbled planar cell polarity): colocalizes with, ISS; IEA; ISO
- Ndel1 (nudE neurodevelopment protein 1 like 1): located in, IDA PMID:18331715
- Itgb5 (integrin beta 5): located in, IDA PMID:18794329
- Shtn1 (shootin 1): is active in, IBA | located in, IDA PMID:23864681
- Dpp9 (dipeptidylpeptidase 9): located in, ISO | part of, IEA
- Ldb2 (LIM domain binding 2): located in, IDA PMID:19675209
- Cdc42 (cell division cycle 42): is active in, IDA PMID:31219639

Genes annotated directly: located in, ISO; IEA (6):
Actr3 Cdc42bpa Cfl1 Coro1b Prkci Ssh1

Genes annotated directly: located in, ISS; ISO (7):
Pabpc1, Aak1, Sh3bp1, Jmy, Ddx3x, Carmil2, Itgb4

Genes annotated directly: located in, IEA (5):
Fgd4, Abl2, Fgd2, Fgd1, Nradd

Genes annotated directly: located in, ISO (16):
Myo1a, Duoxa1, Atp7a, Exoc4, Ripor1, Cxcr4, Arpc3, Duox2, Exoc8, Atn1, Pabpc6, Wasl, Dst, Ywhaz, Prkcz, Bspry

Genes annotated directly: located in, ISS; IEA; ISO (5):
Cadm4, Caprin1, Cdc42bpg, Fignl2, Myh9

Genes annotated directly: located in, IEA; ISO (7):
Duoxa2 Hdac6 Phldb2 Gbf1 Duox1 Carmil1 Arf1
